Organism: Homo sapiens
Source: Enrichr library lncHUB lncRNA Co-Expression
Set type: genes whose expression correlates most with the named gene across public RNA-seq samples
Resource: https://amp.pharm.mssm.edu/lnchub/

Genes (100):
ADGRE1 ADGRE2 AGO4 ANKRD44 AOAH APAF1 ARRDC5 ATG16L2 BIN2 BTBD18 C11orf65 C19orf38 CBL CCDC200 CCR2 CD300E CD300LB CD33 CFP CLEC12A CLEC12B CNTRL CR1 CYBB DMXL2
DOCK2 DOCK8 EBLN2 EVI2B FCAR FCN1 FGR FYB1 GAB3 GAPT GLIPR1 GPR141 HACD4 HELB HELZ IKZF1 IL17RA IRAK3 ITGAL LILRA1 LILRA6 LILRB2 LRRC37A LYST MEFV
MIS18BP1 MNDA MPEG1 MS4A4E MYO1F NAIP NBPF19 NCF2 NCKAP1L NLRC4 NLRP12 NLRP3 NPIPB9 NUTM2G OR52K1 OR52K2 PEAK3 PIK3CG PLCB2 PTPRC RASGRP4 RGS18 RIPOR2 RXFP2 S100Z
SIGLEC9 SIRPB1 SIRPB2 SIRPD SPDYE1 SPDYE16 SPDYE2 SPDYE2B SPDYE5 SPDYE6 SSH2 SUMO4 TAS2R41 TAS2R46 TAS2R60 TET2 TLR2 TLR8 TMEM170B TMEM71 TSPAN16 TSSK4 USP15 WDFY2 ZEB2

Gene set: DPYD-IT1
